Organism: Homo sapiens
Source: Harmonizome dataset Sanger Dependency Map Cancer Cell Line Proteomics
Set type: cell line
Association: gene-cell line associations by differential expression of genes across cell lines
Measurement: protein expression by mass spectrometry

Higher abundance (96):
LAMC1 GATAD2A ALDH3A2 ZC3HAV1 DRC11 SH3GL1 C19orf25 EDEM3 ELP3 NOMO1 NFRKB MAP3K7CL NUP35 BIN1 UHRF1 PHF5A NFXL1 NIF3L1 SIX4 HNRNPDL MYCBP SMARCA4 YEATS2 SPATS2L WIZ
MYL6B TAPBPL LRWD1 BTNL8 NUP188 RABGGTA MYH3 FUBP3 SELENOS PRKRA TIA1 ZNF326 FLNC MANSC1 SUFU POM121C COG7 TRIP12 S100A13 ELOA PABPC3 EYA3 MYO7A CDK6 PUM1
WDR76 JSRP1 SMARCD3 CYBRD1 OSGEPL1 LAMB1 DIMT1 EVPL VPS72 MBD3 PBXIP1 TCTN3 TFIP11 DNTTIP1 HDLBP FBXL18 PABPC4 NUP214 INTS10 STAT2 TARBP2 SF3B6 SCRN1 NES ILF3
ZC3HAV1L HOXD3 MARS2 MVB12B RBMS1 NSL1 HNRNPM GTF3C3 ATF2 USP39 ZNF512 LRIF1 CSRP2 CTHRC1 GIGYF2 SCRN3 CRYBG1 CBLB PDLIM3 CHAF1A HMGA2

Lower abundance (97):
- SEPHS2 (selenophosphate synthetase 2)
- BCR (BCR activator of RhoGEF and GTPase)
- PTAR1 (protein prenyltransferase alpha subunit repeat containing 1)
- BCL7A (BAF chromatin remodeling complex subunit BCL7A)
- EED (embryonic ectoderm development)
- DAP (death associated protein)
- ENOPH1 (enolase-phosphatase 1)
- SERPINE1 (serpin family E member 1)
- DDX41 (DEAD-box helicase 41)
- HRCT1 (histidine rich carboxyl terminus 1)
- TRIM65 (tripartite motif containing 65)
- CDH1 (cadherin 1)
- CALCOCO2 (calcium binding and coiled-coil domain 2)
- GALNT1 (polypeptide N-acetylgalactosaminyltransferase 1)
- TXLNG (taxilin gamma)
- HTATIP2 (HIV-1 Tat interactive protein 2)
- ARF6 (ARF GTPase 6)
- ZNF281 (zinc finger protein 281)
- DHRS11 (dehydrogenase/reductase 11)
- NIT2 (nitrilase family member 2)
- RAB35 (RAB35, member RAS oncogene family)
- EGLN1 (egl-9 family hypoxia inducible factor 1)
- SDC4 (syndecan 4)
- FLNB (filamin B)
- WFIKKN2 (WAP, follistatin/kazal, immunoglobulin, kunitz and netrin domain containing 2)
- WDR44 (WD repeat domain 44)
- ATP6V1D (ATPase H+ transporting V1 subunit D)
- QSOX1 (quiescin sulfhydryl oxidase 1)
- CTU2 (cytosolic thiouridylase subunit 2)
- IGHG1 (immunoglobulin heavy constant gamma 1 (G1m marker))
- SLC12A4 (solute carrier family 12 member 4)
- NFIB (nuclear factor I B)
- DDHD2 (DDHD domain containing 2)
- CCNB2 (cyclin B2)
- TIMP1 (TIMP metallopeptidase inhibitor 1)
- NUDT16L1 (nudix hydrolase 16 like 1)
- SFXN4 (sideroflexin 4)
- PALS1 (protein associated with LIN7 1, MAGUK p55 family member)
- OTULIN (OTU deubiquitinase with linear linkage specificity)
- SLC35F6 (solute carrier family 35 member F6)
- SLC25A1 (solute carrier family 25 member 1)
- TAX1BP1 (Tax1 binding protein 1)
- TAX1BP3 (Tax1 binding protein 3)
- OSTF1 (osteoclast stimulating factor 1)
- MAFG (MAF bZIP transcription factor G)
- ITGA3 (integrin subunit alpha 3)
- CD109 (CD109 molecule)
- HNRNPUL2 (heterogeneous nuclear ribonucleoprotein U like 2)
- HNRNPAB (heterogeneous nuclear ribonucleoprotein A/B)
- MKLN1 (muskelin 1)
- SLC4A2 (solute carrier family 4 member 2)
- CNTRL (centriolin)
- IL13RA1 (interleukin 13 receptor subunit alpha 1)
- ADAM10 (ADAM metallopeptidase domain 10)
- EPS8L2 (EPS8 signaling adaptor L2)
- DSG2 (desmoglein 2)
- CFAP70 (cilia and flagella associated protein 70)
- STX10 (syntaxin 10)
- EEF2K (eukaryotic elongation factor 2 kinase)
- SLC39A11 (solute carrier family 39 member 11)
- SIRT6 (sirtuin 6)
- PITRM1 (pitrilysin metallopeptidase 1)
- OTUD6B (OTU deubiquitinase 6B)
- MED21 (mediator complex subunit 21)
- IBA57 (iron-sulfur cluster assembly factor IBA57)
- NKPD1 (NTPase KAP family P-loop domain containing 1)
- AGPAT1 (1-acylglycerol-3-phosphate O-acyltransferase 1)
- TMEM11 (transmembrane protein 11)
- FOSL1 (FOS like 1, AP-1 transcription factor subunit)
- VPS36 (vacuolar protein sorting 36 homolog)
- EEF1E1 (eukaryotic translation elongation factor 1 epsilon 1)
- HLA-B (major histocompatibility complex, class I, B)
- CEP131 (centrosomal protein 131)
- CLSTN1 (calsyntenin 1)
- ELMO1 (engulfment and cell motility 1)
- UBE2E1 (ubiquitin conjugating enzyme E2 E1)
- SNX33 (sorting nexin 33)
- ANKMY2 (ankyrin repeat and MYND domain containing 2)
- UBN1 (ubinuclein 1)
- GOSR1 (golgi SNAP receptor complex member 1)
- SLTM (SAFB like transcription modulator)
- ATP1A3 (ATPase Na+/K+ transporting subunit alpha 3)
- MLXIPL (MLX interacting protein like)
- MSTO1 (misato mitochondrial distribution and morphology regulator 1)
- LACTB2 (lactamase beta 2)
- KLC4 (kinesin light chain 4)
- EPN3 (epsin 3)
- JMJD6 (jumonji domain containing 6, arginine demethylase and lysine hydroxylase)
- BLOC1S1 (biogenesis of lysosomal organelles complex 1 subunit 1)
- CDC26 (cell division cycle 26)
- CRYZL1 (crystallin zeta like 1)
- ARPIN (actin related protein 2/3 complex inhibitor)
- RIPK2 (receptor interacting serine/threonine kinase 2)
- LMAN2 (lectin, mannose binding 2)
- DHRS1 (dehydrogenase/reductase 1)
- STX2 (syntaxin 2)
- FRA1D (fragile site, aphidicolin type, common, fra(1)(p22))

Gene set: RD
Link: https://cellmodelpassports.sanger.ac.uk/passports/SIDM00847
